# TG(18:4(6Z,9Z,12Z,15Z)/14:1(9Z)/18:4(6Z,9Z,12Z,15Z))

Organism: Homo sapiens
Source: Harmonizome dataset HMDB Metabolites of Enzymes
Set type: metabolite
Association: protein-metabolite associations by manual literature curation
Measurement: association by literature curation

Genes (34):
MTTP, MOGAT1, CEL, DGAT1, APOA4, P4HB, LIPE, PNLIPRP1, APOA5, CD36, APOA1, PNPLA4, MOGAT2, PLB1, LIPA, CPT2, APOC3, LIPG, APOE, APOB, CPT1A, CETP, SLC27A1, MGLL, PNLIPRP2,
CPT1B, LPL, DGAT2, CES1, PNPLA3, PNLIP, LIPF, MOGAT3, LIPC

Link: http://www.hmdb.ca/metabolites/HMDB55399
